# retrograde transport, endosome to Golgi

Organism: Schizosaccharomyces pombe
Source: Gene Ontology annotations
Aspect: biological process
Evidence codes: IBA biological aspect of ancestor; IDA direct assay; IEA electronic annotation; IMP mutant phenotype; ISO sequence orthology; ISS sequence or structural similarity; NAS non-traceable author statement; TAS traceable author statement

The directed movement of membrane-bounded vesicles from endosomes back to the trans-Golgi network where they are recycled for further rounds of transport.

Genes annotated directly (22):
- apl2 (AP-1 adaptor complex beta subunit Apl2): involved in, IDA PMID:19624755
- apl4 (AP-1 complex subunit gamma): involved in, IDA PMID:19624755
- apm1 (AP-1 complex subunit mu): involved in, IDA PMID:19624755
- atg20 (sorting nexin Atg20): involved in, IEA; ISO
- cnt6 (centaurin ADOP ribosylation factor GTPase-activating protein): involved in, ISS
- dop1 (family protein DOPEY): involved in, ISO; IBA
- ent3 (ENTH/VHS domain-containing protein Ent3): involved in, IMP (has input vps10) PMID:31341193
- gga21 (adaptin family protein): involved in, IMP (has input vps10) PMID:31341193
- mvp1 (sorting nexin Mvp1): involved in, IEA; IBA
- sip1 (Pof6-interacting protein Sip1 AP-1 accessory protein): involved in, ISO; IBA
- snx41 (sorting nexin Snx41): involved in, IEA; ISO
- vas2 (AP-1 complex subunit sigma): involved in, IDA PMID:19624755
- vps17 (retromer complex subunit Vps17): involved in, IMP PMID:16622069; NAS PMID:16622069; IEA; IBA
- vps26 (retromer complex arrestin related endocytic adaptor ubunit Vps26): involved in, IMP PMID:16622069; NAS PMID:16622069; IBA; IEA
- vps29 (retromer complex subunit Vps29): involved in, IMP PMID:16622069; NAS PMID:16622069; IEA; IBA
- vps35 (retromer complex subunit Vps35): involved in, IMP PMID:16622069; NAS PMID:16622069; IEA; IBA
- vps45 (vacuolar sorting protein Vps45): involved in, TAS PMID:19251905
- vps5 (retromer complex subunit Vps5): involved in, IMP PMID:16622069; NAS PMID:16622069; IBA; IEA
- vps51 (GARP complex subunit Vps51): involved in, ISO
- vps52 (GARP complex subunit Vps52): involved in, ISO; IBA
- vps53 (GARP complex subunit Vps53): involved in, IEA; IBA
- vps54 (GARP complex subunit Vps54): involved in, IEA; ISO; IBA

Genes annotated directly: involved in, IBA (12):
ric1, vti1, SPOM_SPAC1F5.03C, SPOM_SPAC26H5.07C, SPOM_SPAC23D3.13C, tda3, vps68, ryh1, vps55, sec74, rgp1, SPOM_SPBC18A7.02C

Complexes and other annotated entities (1):
- Retromer complex: involved in, NAS PMID:16622069

Further genes annotated to more specific terms (5):
- snx3 (sorting nexin Snx3)
- tca17 (TRAPP complex subunit 2-like protein)
- trs120 (TRAPP complex subunit Trs120)
- trs130 (TRAPP complex subunit Trs130)
- trs20 (TRAPP complex subunit Trs20)

Identifier: GO:0042147
Synonyms: retrograde (endosome to Golgi) transport
Parent terms: is a endosomal transport; is a cytosolic transport
Child terms with annotated genes: early endosome to Golgi transport (4); late endosome to Golgi transport (1)
